positive regulation of protein autophosphorylation
Homo sapiens, Gene Ontology annotations

Any process that activates or increases the frequency, rate or extent of the phosphorylation by a protein of one or more of its own residues.

Identifier: GO:0031954
Synonyms: positive regulation of protein amino acid autophosphorylation; up regulation of protein amino acid autophosphorylation; up-regulation of protein amino acid autophosphorylation; upregulation of protein amino acid autophosphorylation
Parent terms: is a positive regulation of protein phosphorylation; is a regulation of protein autophosphorylation
Regulates: positively regulates protein autophosphorylation
Child terms with annotated genes: positive regulation of peptidyl-tyrosine autophosphorylation (1)
Aspect: biological process
Evidence codes: IDA direct assay

Genes annotated directly (4):
- NEK10 (NIMA related kinase 10): involved in, IDA (part of cellular response to UV-C) PMID:20956560
- TOM1L1 (target of myb1 like 1 membrane trafficking protein): involved in, IDA (has input SRC; has input FYN) PMID:16479011
- RASSF2 (Ras association domain family member 2): acts upstream of or within, IDA PMID:19962960
- VEGFA (vascular endothelial growth factor A): involved in, IDA (has input PDGFRA) PMID:17470632

Further genes annotated to more specific terms (1):
NRG1
